# Charcot-Marie-Tooth disease dominant intermediate C

Organism: Homo sapiens
Source: GenCC gene-disease validity submissions

Genes (1):
- YARS1 (tyrosyl-tRNA synthetase 1): strong (autosomal dominant, Labcorp Genetics (formerly Invitae)) PMID:16429158 PMID:19561293; supportive (autosomal dominant, Orphanet) PMID:16429158; strong (autosomal dominant, PanelApp Australia) PMID:19561293 PMID:27633801

Identifier: MONDO:0012012
